# MP_DECREASED_FETAL_WEIGHT

Organism: Mus musculus
Source: MSigDB 2026.2.Mm, Mammalian Phenotype Ontology

reduced weight of a fetus compared to controls (sensu Mus: from E14 through birth)

Members (79):
Trip11, Ccdc8, Raf1, Atmin, Elovl4, Ptp4a2, Gpc6, Slc43a2, Plagl1, Lin28a, Csnk1d, Dgat2, Kdm6b, Dnm3os, Rgcc, Elovl1, Alkbh1, Glg1, C3, Gcn1, Fst, Inf2, Plk2, Wbp11, Nabp2,
Sin3b, Abca12, Ola1, Fos, Foxj1, Pole4, Meg3, Phlda2, Cpap, Nkx2-1, Ssr3, Mir92-1, Stac3, E2f3, Plod2, Slc17a6, Wdfy3, Hells, Igf2bp1, Hgf, Synb, Oga, Mymx, Pon3, Gjb5,
Nedd4, Brca2, Dph1, Cbfa2t2, Mapk6, Nmnat2, Ank1, Trpm6, Irs1, Ghr, Mest, Nosip, Nipbl, Fgf9, Llgl2, Tex19.1, Pptc7, Asap1, Ehmt1, Emb, Lgr4, Igf2r, Slc52a3, Igf2, Tnip1,
Atxn2l, Cited1, Thoc2, Adam17

Exact source: MP:0009431
